microRNA set: ZNF200
Species: Homo sapiens
Database: miEAA, NPInter mature

microRNAs (28):
- hsa-miR-3151-5p
- hsa-miR-659-3p
- hsa-miR-425-3p
- hsa-miR-92a-2-5p
- hsa-miR-507
- hsa-miR-589-3p
- hsa-miR-330-3p
- hsa-miR-514b-3p
- hsa-miR-3170
- hsa-miR-625-3p
- hsa-miR-3126-3p
- hsa-miR-3183
- hsa-miR-185-3p
- hsa-miR-4644
- hsa-miR-3180-3p
- hsa-miR-193b-3p
- hsa-miR-4306
- hsa-miR-1297
- hsa-miR-4325
- hsa-miR-557
- hsa-miR-138-2-3p
- hsa-miR-455-3p
- hsa-miR-26a-2-3p
- hsa-miR-326
- hsa-miR-513c-5p
- hsa-miR-125b-2-3p
- hsa-miR-488-3p
- hsa-miR-26b-3p
